Phenotype: increased circulating testosterone level
Species: Mus musculus
Database: Mouse Genome Informatics, Mammalian Phenotype annotations of single-gene genotypes
Description: greater than the normal blood concentration of a potent androgen that promotes development of male secondary sex characteristics and the development of spermatozoa and may regulate sexual desire and help maintain bone and muscle health in both males and females
Identifier: MP:0002781
Parent terms: is a abnormal circulating testosterone level; is a increased circulating hormone level

Genes whose perturbation gives this phenotype (25):
- Fshr (follicle stimulating hormone receptor): Fshr<tm1Saco>/Fshr<+> PMID:11089565; Fshr<tm1Saco>/Fshr<tm1Saco> PMID:11089565; Fshr<tm1Saco>/Fshr<+> PMID:12193578
- Timp1 (tissue inhibitor of metalloproteinase 1): Timp1<tm1Pds>/Y PMID:9687309
- Nr0b2 (nuclear receptor subfamily 0, group B, member 2): Nr0b2<tm1.1Auw>/Nr0b2<tm1.1Auw> PMID:17289919
- Fkbp4 (FK506 binding protein 4): Fkbp4<tm1Shou>/Fkbp4<tm1Shou> PMID:17142810
- Acsbg1 (acyl-CoA synthetase bubblegum family member 1): Acsbg1<tm1Mld>/Acsbg1<tm1Mld> PMID:19167491
- Pyy (peptide YY): Pyy<tm1(cre)Hhzg>/Pyy<tm1(cre)Hhzg> PMID:16680491
- Hmgn3 (high mobility group nucleosomal binding domain 3): Hmgn3<tm1.2Mbus>/Hmgn3<tm1.2Mbus> PMID:23620591
- Chst8 (carbohydrate sulfotransferase 8): Chst8<tm1.1Jub>/Chst8<tm1.1Jub> PMID:18431515
- Lgals3 (lectin, galactose binding, soluble 3): Lgals3<tm1Ftl>/Lgals3<tm1Ftl> PMID:33507326
- Cyp19a1 (cytochrome P450, family 19, subfamily a, polypeptide 1): Cyp19a1<tm1Esi>/Cyp19a1<tm1Esi> PMID:10393934; Cyp19a1<tm1Toda>/Cyp19a1<tm1Toda> PMID:11162635
- Kdm5c (lysine demethylase 5C): Kdm5c<tm1.2Yshi>/Y PMID:26804915
- Por (cytochrome p450 oxidoreductase): Por<tm2Ding>/Por<tm2Ding> PMID:15328377
- Lrp2 (low density lipoprotein receptor-related protein 2): Lrp2<tm1Her>/Lrp2<tm1Her> PMID:16143106
- Tsc22d3 (TSC22 domain family, member 3): Tsc22d3<tm1.2Hum>/Y PMID:22556341
- Avpr1b (arginine vasopressin receptor 1B): Avpr1b<tm1Wsy>/Avpr1b<tm1Wsy> PMID:12399951
- Lhcgr (luteinizing hormone/choriogonadotropin receptor): Lhcgr<tm1.1Pnara>/Lhcgr<+> PMID:23861372
- Npr1 (natriuretic peptide receptor 1): Npr1<tm1(Npr1)Unc>/Npr1<tm1(Npr1)Unc> PMID:10537139
- Prl3c1 (prolactin family 3, subfamily c, member 1): Prl3c1<tm1(KOMP)Vlcg>/Prl3c1<tm1(KOMP)Vlcg> PMID:28576872
- Esr1 (estrogen receptor 1 (alpha)): Esr1<tm1Ksk>/Esr1<tm1Ksk> PMID:8895349; Esr1<tm1Ksk>/Esr1<tm1Ksk> PMID:17495854; Esr1<tm1Geog>/Esr1<tm1Geog> PMID:18339713; 4 more
- Hsd17b3 (hydroxysteroid (17-beta) dehydrogenase 3): Hsd17b3<tm1.2Mpo>/Hsd17b3<tm1.2Mpo> PMID:32190925
- repro19: repro19/repro19
- Ar (androgen receptor): Ar<tm1Reb>/Y PMID:14701682; Ar<tm4(AR)Dmr>/Ar<+> PMID:16981011; Ar<tm3.1(AR)Ska>/Y PMID:21383160
- Zbtb16 (zinc finger and BTB domain containing 16): Zbtb16<tm1Ppp>/Zbtb16<tm1Ppp> PMID:15156143
- Akt2 (Akt serine/threonine kinase 2): Akt2<tm1Hem>/Akt2<tm1Hem> PMID:22275470
- Guf1 (GUF1 homolog, GTPase): Guf1<tm1.1Nju>/Guf1<tm1.1Nju> PMID:27065197
